HP_HOODED_UPPER_EYELID
Homo sapiens, MSigDB 2026.2.Hs, Human Phenotype Ontology

Hooded upper eyelid. Upper eyelid partly covered by skin when eyes are open. []

Exact source: HP:0030822

Members (5):
- MARK2 (microtubule affinity regulating kinase 2)
- MYMX (myomixer, myoblast fusion factor)
- PIGQ (phosphatidylinositol glycan anchor biosynthesis class Q)
- PRR12 (proline rich 12)
- RNU4-2 (RNA, U4 small nuclear 2)
